Aging
Homo sapiens, miEAA, TAM Function precursor

microRNAs (63):
hsa-let-7a-1, hsa-let-7a-2, hsa-let-7a-3, hsa-let-7b, hsa-let-7c, hsa-let-7d, hsa-let-7e, hsa-let-7g, hsa-mir-100, hsa-mir-10a, hsa-mir-122, hsa-mir-1248, hsa-mir-126, hsa-mir-141, hsa-mir-144, hsa-mir-145, hsa-mir-146a, hsa-mir-146b, hsa-mir-148a, hsa-mir-151a, hsa-mir-155, hsa-mir-15a, hsa-mir-16-1, hsa-mir-16-2, hsa-mir-17,
hsa-mir-181a-1, hsa-mir-181a-2, hsa-mir-181b-1, hsa-mir-181b-2, hsa-mir-18a, hsa-mir-194-1, hsa-mir-194-2, hsa-mir-195, hsa-mir-200c, hsa-mir-204, hsa-mir-21, hsa-mir-22, hsa-mir-221, hsa-mir-222, hsa-mir-223, hsa-mir-26a-1, hsa-mir-26a-2, hsa-mir-30a, hsa-mir-30b, hsa-mir-30d, hsa-mir-30e, hsa-mir-31, hsa-mir-34a, hsa-mir-451a, hsa-mir-451b,
hsa-mir-511, hsa-mir-543, hsa-mir-590, hsa-mir-637, hsa-mir-7-1, hsa-mir-7-2, hsa-mir-7-3, hsa-mir-9-1, hsa-mir-9-2, hsa-mir-9-3, hsa-mir-92a-1, hsa-mir-92a-2, hsa-mir-96
